PBX3 (PBX homeobox 3)
Homo sapiens, ChEA3 tissue library, prostate

Content: genes co-expressed with the factor in samples of this tissue

Co-expressed genes (300):
GNAQ, PM20D2, TFCP2, STON1, UBE2J1, TRGC1, SYT17, GNE, OGN, SLC2A10, SORBS2, RNF170, PNISR, SMARCA2, SFRP1, FNBP1, ZNF224, SLC23A2, ITM2B, RHOQ, EMP2, ZNF704, PARP6, KDM5D, ZNF226,
SECISBP2, ACSS1, NFIB, MATN2, JAM2, MOXD1, GARNL3, MXRA7, SPARCL1, ADHFE1, RAB2B, ANKRD12, CYBRD1, ITGA1, MAPK10, ZNF350, B2M, ARPIN, EDNRA, CTSO, ARGLU1, NR3C1, MPDZ, AHI1, MGP,
GPM6B, NIPAL2, DCN, ANGPTL2, LPP, ECM2, ZFP3, APCDD1, MSRB3, ANTXR2, PDLIM5, RBFOX2, XAF1, GPRASP1, TIMP3, ACTA2, TRGC2, LHFPL6, TMEM220, FSTL1, ESR1, ACTG2, PCYOX1, LPAR6, PCMTD1,
GSTM2, FBXO32, BCAS1, LRCH1, SMAD4, ZBTB4, KLK2, AFTPH, ZNF655, PXMP4, ALDH7A1, PARVA, SH3BGRL, TCF4, KANK1, ABI2, UQCC1, STAT6, TUT7, PARM1, CEP68, IL20RA, SP100, PDE8B, CPM,
CLIP3, KCNMB1, ARHGEF7, RBPMS, ALDH1A2, AC013461.1, EZH1, PHF10, RNF150, GRK3, GSN, BTRC, ELP2, WFDC1, DMTF1, C1S, LAMA4, PARD3B, SLC25A27, LRCH2, APOL6, SOS1, MYO9A, FBLN5, UACA,
DDX17, TPM2, FBXO17, SPTBN1, MTMR10, FBLN1, AC074141.3, CPLANE1, TAB3, ZNF827, ANTXR1, HACD4, TMEM150C, ANKRD36, HLA-DPA1, WNT5B, MYLK, SLC15A2, CELF2, EIF2AK2, CD302, UTY, FBP1, MPPED2, TRIM13,
TNFSF10, FBXO11, SERPING1, LONRF2, SLC35A1, ENTREP1, PHF11, CNN1, GALC, COG5, PDE5A, AFDN, CPED1, THADA, LUM, TPM1, ARMCX2, FILIP1L, ALDH2, MEIS1, CDC42EP3, HOXA13, CARD8, ATP8A1, CPNE4,
TSHZ2, TIMP2, DTX3, ZBTB20, RHOBTB3, CDK17, ARID1B, ZNF292, COL14A1, VPS36, COL15A1, TACC1, BTN3A1, DIPK2B, NEK3, BMPR1A, TCF21, PCP4, AOPEP, PGM5, ZMAT1, SPOCK3, GOLM1, VIPR1, SNX1,
DMXL1, N4BP2L2, ENTPD5, ZBTB38, BMPR1B, GSTO2, MFAP4, PARP8, GSAP, ZNF814, UPF3A, PDZRN3, LSAMP, N4BP2L1, ZNF875, CFLAR, CD74, SMOC2, NME4, PID1, USP34, PPP4R3B, IKBKB, PHC1, NPIPB5,
BRD10, FCGRT, GTF2IRD2B, ENG, NSUN7, GREM1, SYTL4, SLF2, HLA-DPB1, TAGLN, PMP22, ADPGK, CSGALNACT1, SULF1, HERC2P9, WSB1, TGOLN2, ACCS, BAZ2B, EFHC1, FOXP1, MXRA5, IL1R1, ARHGEF38, PCDH10,
CEP95, PPP1R13B, DLC1, VAMP2, CPQ, APOL4, SHOC1, PLCB1, HLA-DRA, MMP2, IRF9, ZNF577, PLXDC1, PALLD, PBX2, CD93, ELMO2, LDLRAD4, FARP1, SYNPO2, TSC1, DAB2, MAP6, UNC5C, BCAM,
CRYBG1, MAP3K5, RPL7P16, PPP1R1B, FBXO25, C9orf152, JAM3, DIO2, MAGEH1, CALCOCO1, RALGPS1, ADGRA2, HLA-DOA, SH3BGRL2, ENOSF1, ZKSCAN8, FRMD4A, PRXL2A, HLA-DQA1, MASP1, TXLNGY, TMSB4Y, INSR, APOD, TTC3
